# protein localization to motile cilium

Organism: Gallus gallus
Source: Gene Ontology annotations
Aspect: biological process
Evidence codes: IEA electronic annotation

A process in which a protein is transported to, or maintained in, a location within a motile cilium.

Genes annotated directly (3):
- LRRC6 (leucine rich repeat containing 6): involved in, IEA
- IQCE (IQ motif containing E): involved in, IEA
- CFAP58 (cilia and flagella associated protein 58): involved in, IEA

Identifier: GO:0120229
Parent terms: is a protein localization to cilium
